negative regulation of tooth mineralization
Homo sapiens, Gene Ontology annotations

Any process that stops, prevents, or reduces the frequency, rate or extent of tooth mineralization, the deposition of calcium salts in tooth structures.

Identifier: GO:0070171
Parent terms: is a negative regulation of biomineral tissue development; is a regulation of tooth mineralization
Regulates: negatively regulates tooth mineralization
Aspect: biological process
Evidence codes: IEA electronic annotation; IMP mutant phenotype; ISS sequence or structural similarity

Genes annotated directly (2):
- ASPN (asporin): involved in, ISS; IEA
- BCOR (BCL6 corepressor): involved in, IMP PMID:19578371
